YYCATTCAWW UNKNOWN
Homo sapiens, Enrichr library Genome Browser PWMs

Set type: genes with a predicted binding motif of a transcription factor near the promoter
Resource: http://hgdownload.cse.ucsc.edu/goldenPath/hg18/database/

Genes (194):
AAK1 ACVR2A ADNP AGTR2 ANGPT2 ANK3 AP1B1 ARB2A ASIC2 ATF3 ATF7IP ATP5MC1 AZIN1 B3GNT6 BASP1 BMP7 BRINP3 BRMS1 CALM1 CASK CBARP CCN1 CCND1 CCSER2 CDC14A
CDC40 CDC7 CGI-141 CHD2 CHD6 CKB CLTC CORO1A COX8A CPS1 CRYBG2 DAAM1 DCLK1 DDA1 DDR2 DDX5 DIO2 DLEU1 DLEU2 DLX1 DMD DNAJB5 DNAJC22 DNM1L DPF1
DUSP4 E2F3 EBAG9 EEF1G EFEMP2 EIF4E ELOVL6 EMID1 EP300 EPHB2 EPO ERBB4 ETS2 ETV4 ETV5 FGFR3 FILIP1 FLI1 FOSB FOSL1 FOXD3 FOXG1 FYN GABRA1 GALE
GAP43 GCLC GDPD5 GGN GPM6A GPR3 GRHL3 HCRTR1 HOXB7 HTT ID1 IGF1R IMP-3 INHBA KATNB1 KCNB2 KCNQ5 KLF12 KRTAP13-2 LAMA1 LANCL3 LGALS3 LIF LMNB1 LOC115704
LOC147991 LOC284033 LOC64744 LOC90799 LOXL4 LRP8 MAFF MCC MED12L MFSD2A MGC35440 MXI1 MYH2 MYO1C MYO9A NAA15 NCS1 NEDD4 NEUROD6 NF2 NFIA NR4A3 NRK NUP98 P4HA1
PAPPA PDE4B PGM3 PIP4K2B PLA2G3 PLCB2 PLPP3 PPA1 PPM1A PRKAR2B PRSS27 PTPN11 RAB30 RAB35 RAB5C RANBP1 RAPH1 RBPJ RECQL RFX4 RGS3 RHEBL1 RUNX1 RWDD2A SALL3
SAPCD2 SCG2 SCG3 SCN3A SENP8 SHC4 SKAP1 SLC26A7 SMARCA4 SNRNP40 SP4 SPRY4 SPRYD3 TCF15 TIAL1 TMEM256 TMEM59L TNFSF11 TOB1 TOMM40 TP63 TPM3 TRIB2 TRMT2A TSC1
TSPAN13 TUBA1A UBALD2 UBE2E1 UBE2N UBE2S USP10 USP14 USP7 VAX1 VCAN VDAC2 WASF1 XPO1 ZBTB17 ZCCHC17 ZDHHC21 ZNF646 ZNF668
